Organism: Rattus norvegicus
Source: Gene Ontology annotations
Aspect: biological process
Evidence codes: IEA electronic annotation; ISO sequence orthology

Genes annotated directly (2):
- Hoxd13 (homeo box D13): acts upstream of or within, ISO | involved in, IEA
- Hoxb13 (homeo box B13): acts upstream of or within, ISO | involved in, IEA

Genes annotated directly: acts upstream of or within, ISO (5):
- Fgfr2 (fibroblast growth factor receptor 2)
- Igf1 (insulin-like growth factor 1)
- Esr1 (estrogen receptor 1)
- Sfrp1 (secreted frizzled-related protein 1)
- Frs2 (fibroblast growth factor receptor substrate 2)

GO term: prostate epithelial cord arborization involved in prostate glandular acinus morphogenesis
The branching morphogenesis process in which the prostate epithelial cords branch freely to create the structure of the prostate acini.
Identifier: GO:0060527
Parent terms: is a branching involved in prostate gland morphogenesis; part of prostate glandular acinus morphogenesis
